# regulation of cartilage condensation

Organism: Danio rerio
Source: Gene Ontology annotations
Aspect: biological process
Evidence codes: IMP mutant phenotype

Any process that modulates the frequency, rate or extent of cartilage condensation.

Genes annotated directly (1):
- vwa1 (von Willebrand factor A domain containing 1): acts upstream of or within, IMP PMID:37107596

Identifier: GO:1902026
Parent terms: is a regulation of cellular process
Regulates: regulates cartilage condensation
